Organism: Mus musculus
Source: MSigDB 2026.2.Mm, Mammalian Phenotype Ontology

Members (10):
- G6pc1 (glucose-6-phosphatase catalytic subunit 1)
- Glis2 (GLIS family zinc finger 2)
- Mxi1 (MAX interactor 1, dimerization protein)
- Pja2 (praja ring finger ubiquitin ligase 2)
- Ren1 (renin 1 structural)
- Sall1 (spalt like transcription factor 1)
- Tcf21 (transcription factor 21)
- Uox (urate oxidase)
- Upk1a (uroplakin 1A)
- Wwtr1 (WW domain containing transcription regulator 1)

Gene list: MP_RENAL_GLOMERULUS_ATROPHY
acquired diminution of the size of the capillary loops of the kidney associated with wasting as from death and reabsorption of cells, diminished cellular proliferation, decreased cellular volume, pressure, ischemia, malnutrition, reduced function or malfunction, or hormonal changes
Exact source: MP:0011363
